Organism: Mus musculus
Source: TransmiR v3, literature

Activated microRNAs (12):
- mmu-mir-101b: feedback loop; PMID 28217257
- mmu-mir-128-1: N2a, ChIP; PMID 36880288
- mmu-mir-130b: PMID 26923288
- mmu-mir-140: PMID 26657345
- mmu-mir-21: PMID 24421386
- mmu-mir-22: PMID 24421386
- mmu-mir-223: PMID 24421386, 25641499
- mmu-mir-34a: PMID 24421386
- mmu-mir-476: PMID 25641499
- mmu-mir-758: PMID 25641499
- mmu-mir-7a-1: intestinal epithelial cells, EMSA; PMID 37094666
- mmu-mir-7b: T cells, EMSA; PMID 33125780

Repressed microRNAs (1):
- mmu-mir-130a: PMID 26923288

Transcription factor: Cebpa (CCAAT/enhancer binding protein alpha)
